Organism: Mus musculus
Source: Enrichr library Allen Brain Atlas
Set type: genes expressed above or below the brain average in a brain structure
Resource: http://www.brain-map.org/

Up-regulated or higher (301):
Bdkrb1, Cdc37l1, Pknox2, Ubtd2, Pik3c2g, Prap1, Bmpr1b, Chodl, Arfrp1, Rfx2, Intu, Kcnq5, Rgl2, Chrnb1, Usp13, Fam135a, Angpt4, Popdc2, Per1, Triap1, Rnf186, Tnnc1, Smchd1, Syt8, Fgf5,
Slc28a1, R3hdm2, Ankrd7, Col13a1, Slc39a8, Prnd, Pofut4, Ints12, Sec11a, Fyb1, Spag5, S100a4, Nhej1, Nat2, Wnt10a, Prkd1, Pmm2, Mical2, Ulk3, Fbxo41, Hoxc12, Nsd3, Atoh8, Armcx3, Adipor1,
SLFN12L, Dkk3, Adam17, Tlcd3b, Cdk15, Ca5a, Prag1, Ston2, Dctn6, Pfkm, C2ORF70, Ptgs2, Gadd45b, Lmf1, Irs2, Cux2, Fadd, Nherf4, Ccr4, Dach2, Sgsm1, Trim50, Atp1a1, Igsf9, Hsf2bp,
Slc1a5, Rabif, C15ORF39, Ugt1a6a, Dsg3, Kcnh5, Cdc42ep3, Gipc2, Elovl2, Lratd2, Nphp1, Dhps, Fosb, Pi16, C1ORF174, Arhgap1, Schip1, Stat4, Slc61a1, Trit1, Arhgap32, Rag2, Glt8d2, Ccn1, Tent4b,
Ralbp1, Cdh19, Mmp13, Ndst3, Dennd5b, Ncoa5, Alkbh7, Snap29, Cln6, C17ORF59, Pa2g4, Dvl2, Hmgcr, Tbc1d30, Mb, Sil1, Ntn4, Sf3b1, Msr1, Tgfbr1, Hes5, Edn2, Sh2b2, Ptpn5, Bhlhe40,
Septin1, Satb2, Hoxb4, Tecta, Lrrtm2, Col9a2, 4933427D14Rik, Cdkn1a, Scarf1, Ccr5, Nsmce2, Garin2, Cd2ap, Npnt, Slc10a5, Iqcf1, Jpt2, Tnfrsf11a, Prss50, KIAA1244, C17ORF53, Smarca4, Fbxl12, Ltk, Naif1,
Pim3, Ntm, Arid5b, Sulf2, Lingo2, Lipg, Dcc, Or2c1, Zfp37, Nfkb2, Camp, Dclre1a, Kif2c, Cebpe, Glyr1, Actg2, Atxn7l3, Smpd1, Casp8, Ifrd1, Flrt1, Kcna6, Mif4gd, Magi2, Sgk2,
Herc4, Fgf6, Zp2, Spata4, Zfp36l2, Tec, Nectin3, Junb, Hoxc8, Nfix, Hspa2, Poli, Egr2, Srd5a2, Kcnj8, Rnf169, Bcor, Sytl2, Nol4, Hrh2, St6galnac2, Mst1r, Prex1, Slc46a1, Tra2a,
Gnb1l, Bmx, Capn13, Hoxb6, Insm2, Taf2, ZNF175, Toe1, Wipf2, CYP4F2, Slc27a5, Susd5, Esyt3, Neurog1, LOC102723903, Bak1, Rab5b, Slamf1, Zbtb45, Dusp6, Cc2d1b, Slc10a1, Bcas2, Dcaf6, Fgf9,
Msh5, Nfkbib, Adhfe1, L3mbtl4, Per3, Ldhc, Chmp4c, Tcf20, Cfap251, Nr2c1, Ldb2, Capn10, Actl9, Mak16, Tmem151a, ZNF627, Arnt, Angptl1, C9ORF116, Satb1, Vps13a, Htatip2, Dohh, Exosc10, Rab3d,
Psd3, Mylk3, Sntb1, Naf1, Ccnt1, Tnrc18, CLEC18B, Tg, Snx14, Jph2, Clps, Ptpn23, Alg9, Ppat, Apbb1, Slc2a3, LOC100129924, Tmem59, Xpnpep1, ZNF597, Rptor, Kbtbd12, ZNF334, Spam1, Apba3,
Jsrp1, Specc1l, Smpdl3b, Dtwd2, Sort1, KIAA1462, Gfra3, Cd3g, Vps4a, Lamc2, Tiparp, Bpifb2, Gca, C17ORF75, Sox17, Stard8, Cd2bp2, Klk5, Gatad2b, Ankrd61, Rab11fip4, Fhip1b, Cpne8, Dclre1c, Mapkbp1,
Dusp7

Down-regulated or lower (300):
Abcd4 Abcg2 Abhd5 Acadsb Ache Adamts12 Agbl3 Aldh16a1 Aldh18a1 Aldoc Als2 Ankfn1 Ankrd55 Aqp4 Arhgap24 Arhgef10 Arhgef16 Arpc1b Ascc3 Ascl2 Bnc1 Asl Atg4a Atp13a4 Atp1a2
Axin1 Bambi Baz2b Bcl2l10 C14ORF37 C16ORF92 C17ORF70 C3ORF38 C5ORF45 Capza3 Carhsp1 Ca3 Catsper3 Catsperb Cav1 Ccdc137 Ccdc83 Ccl28 Cct2 Cd86 Cd9 Cdh16 Cdh5 Cdk5rap3 Cdrt4
Cdx2 Cela1 Cln3 Col11a1 Col5a2 Colec12 Comtd1 Copb2 Cradd Creb3l3 Creb5 Cryab Cul7 Daam1 Daam2 Dbi Ddc Dgka Dgkq Dhrs7 Dhrs7c Dlk1 Crp Dnase2a Dntt
Dph2 Dpy19l4 Dscam Dytn Eddm3b Eef2 Efemp1 Eif2ak1 Elovl5 Enpp4 Entpd5 Epgn Eps15l1 Erbin Etaa1 F2 F2r Fa2h Fah Fbln7 Fbxo43 Fdps Fgb Fgfr1 Fgl1
Flii Fnta Gabpb2 Gal Galnt1 Gen1 Get1 Gfap Ghdc Gjc3 Gltp Gnl3l Gpc4 Gpn3 Gpr137 Gpr45 Gsn Gtf3c5 H1f8 Hacd4 Hpx Hspb8 Id4 Idnk Ift52
Inpp4b Inpp5f Ints3 Itih5 Jund Katna1 Kcne4 Kcnj13 Kcnk13 Kif12 Kif5b Klhl5 Lamb2 Ldhd Lgals8 Lgsn Lig1 Lmo1 LOC100507656 Lrch1 Lrrc8e Lss Lyzl1 Gckr Marchf2
Marveld2 Mctp1 Mdc1 Med8 Mgarp Micos10 Mid1 Mkrn1 Mmp9 Mmut Mobp Mogat2 Mpnd Mvk Mylk Naa16 Nde1 Ndufa6 Necab2 Nell1 Nfkbie Npc1 Npc2 Nphs2 Npr2
Nr1h4 Nts Nxph4 Olfml1 Opalin Or4c3 OR4C45 Osgin1 P4ha2 Paics Panx3 Pag1 Pard3 Parn Pbx3 Pcbp3 Pdgfrl Pdk4 Pglyrp2 Pgm1 Pigq Pigv Plpp5 Pnma3 Pnpla2
Pofut2 Pold2 Polr3e Pou2f1 Prdm11 Prelp Prox2 Prr18 Prr5l Ptgr2 Ptpn18 Rad9b Rasgrp3 Rcl1 Rftn1 Rfxank Rgs3 Rhbdf2 Rin2 Rnf151 Rpp40 Rps28 S100a16 S100b Scn4b
Sdc2 Sec24d Selenop Sema6d Septin14 Septin4 SERPINA1 SERPINB1 Serpind1 Sgcd Sh3kbp1 Siglec1 Slc26a2 Slc37a2 Slc38a1 Slc4a4 Slc5a11 Slc5a3 Slc6a9 Slc8a3 SLCO6A1 Smtn Snx20 Snx22 Spag1
Srbd1 Srpra Stab1 Taar5 Tbc1d4 Tbck Tbkbp1 Tbxas1 Tead2 Tgif2lx1 Tmem101 Tmem125 Tmem171 Tmem176a Tmem185b Tmem186 Tmem205 Tmem35a Tmem53 Tmlhe Tmpo Tmx1 Tnk1 Tpp2 Tppp3
Trabd Traf5 Trib3 Trim14 Tslp Tspan4 Ttc12 Umps Use1 Usp54 Utp6 Vat1 Vcl Vit Vmo1 Vps72 Vtn Wfdc5 Yif1a Ythdf3 Zbtb20 Zdhhc11 Zfp521 Zfp618 ZNF502

Gene list: Retrosplenial area, lateral agranular part, layer 5
